Organism: Xenopus tropicalis
Source: Gene Ontology annotations
Aspect: biological process
Evidence codes: ISS sequence or structural similarity

Genes annotated directly (1):
- bmpr1b (bone morphogenetic protein receptor type 1B): acts upstream of or within, ISS

Further genes annotated to more specific terms (4):
gdf5, loxl2, sox6, sox9

GO term: positive regulation of cartilage development
Any process that increases the rate, frequency, or extent of cartilage development, the process whose specific outcome is the progression of the cartilage over time, from its formation to the mature structure. Cartilage is a connective tissue dominated by extracellular matrix containing collagen type II and large amounts of proteoglycan, particularly chondroitin sulfate.
Identifier: GO:0061036
Parent terms: is a positive regulation of developmental process; is a positive regulation of multicellular organismal process; is a regulation of cartilage development
Regulates: positively regulates cartilage development
Child terms with annotated genes: positive regulation of chondrocyte differentiation (4)
